GO term: bisphosphoglycerate 3-phosphatase activity
Species: Arabidopsis thaliana
Database: Gene Ontology annotations
Description: Catalysis of the reaction: (2R)-2,3-bisphosphoglycerate + H2O = (2R)-2-phosphoglycerate + phosphate.
Identifier: GO:0034417
Parent terms: is a phosphatase activity
Aspect: molecular function
Evidence codes: IEA electronic annotation

Genes annotated directly (1):
- AT1G09870 (histidine acid phosphatase family protein): enables, IEA
